Organism: Homo sapiens
Source: DisGeNET, all sources
Class: Disease or Syndrome

Score 0.3 or more (15):
NOS2, HSPD1, ALOX5, ATP5F1A, CPS1, F3, HMGB1, HSPA9, IL1B, IL6, IL10, OTC, SOD2, TLR4, TNF

Score 0.1 to 0.3 (93):
- LBP (lipopolysaccharide binding protein)
- IFNG (interferon gamma)
- IL1A (interleukin 1 alpha)
- SERPINE1 (serpin family E member 1)
- PTGS2 (prostaglandin-endoperoxide synthase 2)
- VCAM1 (vascular cell adhesion molecule 1)
- CD14 (CD14 molecule)
- CASP1 (caspase 1)
- EDN1 (endothelin 1)
- F5 (coagulation factor V)
- HMOX1 (heme oxygenase 1)
- ICAM1 (intercellular adhesion molecule 1)
- IGF1 (insulin like growth factor 1)
- CCL2 (C-C motif chemokine ligand 2)
- THBD (thrombomodulin)
- ASS1 (argininosuccinate synthase 1)
- SERPINC1 (serpin family C member 1)
- BCL2 (BCL2 apoptosis regulator)
- C5AR1 (complement C5a receptor 1)
- ABCC2 (ATP binding cassette subfamily C member 2)
- MAPK14 (mitogen-activated protein kinase 14)
- ACE (angiotensin I converting enzyme)
- NR3C1 (nuclear receptor subfamily 3 group C member 1)
- IL1RN (interleukin 1 receptor antagonist)
- ITGA2B (integrin subunit alpha 2b)
- NOS3 (nitric oxide synthase 3)
- PPARG (peroxisome proliferator activated receptor gamma)
- CX3CL1 (C-X3-C motif chemokine ligand 1)
- SPARC (secreted protein acidic and cysteine rich)
- ABCC8 (ATP binding cassette subfamily C member 8)
- TLR2 (toll like receptor 2)
- VWF (von Willebrand factor)
- PLA2G7 (phospholipase A2 group VII)
- ACTC1 (actin alpha cardiac muscle 1)
- ADRA2A (adrenoceptor alpha 2A)
- AGTR2 (angiotensin II receptor type 2)
- ALDOA (aldolase, fructose-bisphosphate A)
- APOA1 (apolipoprotein A1)
- APOB (apolipoprotein B)
- FAS (Fas cell surface death receptor)
- ASL (argininosuccinate lyase)
- BAX (BCL2 associated X, apoptosis regulator)
- CASP3 (caspase 3)
- CASP9 (caspase 9)
- ATF2 (activating transcription factor 2)
- EP300 (EP300 lysine acetyltransferase)
- F2 (coagulation factor II, thrombin)
- F7 (coagulation factor VII)
- F8 (coagulation factor VIII)
- F12 (coagulation factor XII)
- FGA (fibrinogen alpha chain)
- GFER (growth factor, augmenter of liver regeneration)
- GHR (growth hormone receptor)
- GSR (glutathione-disulfide reductase)
- HSF1 (heat shock transcription factor 1)
- IGFALS (insulin like growth factor binding protein acid labile subunit)
- IGFBP1 (insulin like growth factor binding protein 1)
- IGFBP3 (insulin like growth factor binding protein 3)
- IGFBP5 (insulin like growth factor binding protein 5)
- ITGB3 (integrin subunit beta 3)
- MC4R (melanocortin 4 receptor)
- MIF (macrophage migration inhibitory factor)
- MME (membrane metalloendopeptidase)
- MMP3 (matrix metallopeptidase 3)
- MT2A (metallothionein 2A)
- MT3 (metallothionein 3)
- MUC2 (mucin 2, oligomeric mucus/gel-forming)
- MYH6 (myosin heavy chain 6)
- MYH7 (myosin heavy chain 7)
- NPY (neuropeptide Y)
- PCK1 (phosphoenolpyruvate carboxykinase 1)
- PCK2 (phosphoenolpyruvate carboxykinase 2, mitochondrial)
- PCSK1 (proprotein convertase subtilisin/kexin type 1)
- PCSK2 (proprotein convertase subtilisin/kexin type 2)
- ABCB1 (ATP binding cassette subfamily B member 1)
- PTAFR (platelet activating factor receptor)
- PTGER4 (prostaglandin E receptor 4)
- CCL5 (C-C motif chemokine ligand 5)
- SLC18A3 (solute carrier family 18 member A3)
- SLC22A1 (solute carrier family 22 member 1)
- SLC22A2 (solute carrier family 22 member 2)
- SLPI (secretory leukocyte peptidase inhibitor)
- STAT5B (signal transducer and activator of transcription 5B)
- TBXA2R (thromboxane A2 receptor)
- TBXAS1 (thromboxane A synthase 1)
- TIMP3 (TIMP metallopeptidase inhibitor 3)
- ABCB11 (ATP binding cassette subfamily B member 11)
- SOCS3 (suppressor of cytokine signaling 3)
- ADIPOQ (adiponectin, C1Q and collagen domain containing)
- ADAMTS1 (ADAM metallopeptidase with thrombospondin type 1 motif 1)
- SLC38A3 (solute carrier family 38 member 3)
- SLC38A5 (solute carrier family 38 member 5)
- CRP (C-reactive protein)

Score below 0.1, mostly text-mined (293):
HIF1A, NLRP3, SIRT1, OCLN, HP, HSPA4, LCN2, PROC, SELP, SIRT3, PARP1, AGER, ALB, CALML3, CHRNA4, CCR5, CNR2, CLDN7, EGFR, ELANE, F2R, MTOR, GABPA, GCG, CXCL2,
GTS, HMGA1, IFNB1, IL4, CXCL8, LEP, MAP3K5, MMP8, MPO, MT-CO2, NFE2L2, GNE, PDE4B, PFKFB3, PTX3, SELPLG, STAT3, TEK, TNFRSF1A, CSRP3, NR1I2, CLDN1, KL, ADAMTS13, COTL1,
SLC39A14, NOX1, IL37, ISYNA1, ROBO4, TRPM7, SLC52A2, GSDMD, PWAR1, PCSK9, ACTB, ADM, ADORA2A, ADRA1A, ADRA2B, ALK, AMPD1, ANGPT2, APRT, ARG1, ATF3, BGLAP, BPI, BRS3, CALCA,
CAMP, CCK, CCNE1, CD59, CDH5, CGA, CHRM1, CLCN3, COX8A, CLDN3, CREM, CRK, CTBS, CTNNB1, CYP2E1, DAPK3, DDT, DECR1, DNMT1, DPP4, DUSP3, EDNRA, SERPINB1, MARK2, EREG,
ESR2, F10, FAT1, FOS, FOSB, FTH1, GFAP, GH1, GJA1, GLP1R, GLUL, GOT2, GPR42, GPT, GRM1, GRM2, GSK3B, GTF2H1, HAS2, HGF, HK1, NR4A1, HPX, HSPB1, HTR7,
IFI27, IFNA1, IFNA13, IL6R, IL6ST, IL13, CXCL10, IRF4, IRF6, ITGAM, ITGB1, ITGB2, JUN, JUNB, JUND, KNG1, LALBA, LAMP2, LGALS3, LYZ, MATN1, MBP, MDK, MEF2A, MFAP1,
MELTF, ATXN3, MMP2, MMP9, MMP14, MTF1, MYLK, MYT1, NEU1, NTRK1, P2RX1, SERPINA5, PDK4, PECAM1, PIK3CA, PIK3CB, PIK3CD, PIK3CG, PLG, POMC, PRKAA1, PRKAA2, PRKAB1, MAPK1, MAPK3,
EIF2AK2, PRSS8, PTH, PTHLH, PTN, PTPN6, PTPN11, RAC1, MOK, ROS1, RPL36A, S100A8, S100A12, CXCL11, SELE, ST3GAL4, SREBF1, SSTR4, STAT1, STK11, ADAM17, TFPI, THPO, TIE1, TOP1,
HSP90B1, TRAF6, TSG101, VIP, VIPR1, TRPV1, CXCR4, AIMP2, FGF23, NR0B2, RIPK1, SQSTM1, EIF2B5, LPAR2, IL32, GPR55, S1PR2, SLIT2, LIPG, GRAP2, PCYT1B, PTGES, HDAC9, KEAP1, NR1H4,
HDAC6, HDAC5, LRPPRC, KLF2, RAPGEF3, AHSA1, KHDRBS1, CXCR6, TNFSF13B, HPSE, IRAK3, MMRN1, SIRT2, ATG4B, ICOSLG, SIRT5, NUP62, PANX1, RNF19A, POLDIP2, GREM1, SRPX2, CD274, NOX4, IL22,
RMDN1, DCTN4, IL23A, RTRAF, TM6SF2, GPR84, TLR9, ERRFI1, TREM1, DDIT4, RMDN3, SYBU, MYDGF, TRPV5, ACKR3, KLHL1, SCAF1, SIGIRR, TRPV4, NOD2, SOX17, IL25, YRDC, EHMT1, WDR83,
ZGPAT, IL38, ABCC11, FBXO32, SPACA3, REG3G, RMDN2, SPRED1, MIR141, MIR155, PRB2, ACOD1, ZGLP1, SYCE1L, PGR-AS1, PERCC1, SIRT1-AS, MTCO2P12

Disease: Endotoxemia
UMLS: C0376618
